# Malignant Vaginal Neoplasm

Organism: Homo sapiens
Source: Harmonizome dataset DisGeNET Gene-Disease Associations
Set type: disease
Association: gene-disease associations curated from genetic association studies
Measurement: genetic association by data aggregation from genome-wide association and other genetic association studies

Genes (7):
- CDKN2A (cyclin dependent kinase inhibitor 2A)
- HLA-G (major histocompatibility complex, class I, G)
- IFNA1 (interferon alpha 1)
- IL2 (interleukin 2)
- KLK5 (kallikrein related peptidase 5)
- TP53 (tumor protein p53)
- VDR (vitamin D receptor)

Link: https://www.disgenet.org/browser/0/1/0/C0042237
